# GOBP_ENDOTHELIAL_CELL_DIFFERENTIATION

Organism: Mus musculus
Source: MSigDB 2026.2.Mm, GO biological process

endothelial cell differentiation

Members (127):
- Abcb1b (ATP-binding cassette, sub-family B member 1B)
- Acvr1 (activin A receptor, type 1)
- Acvr2b (activin receptor IIB)
- Acvrl1 (activin A receptor, type II-like 1)
- Add1 (adducin 1)
- Afdn (afadin, adherens junction formation factor)
- Agt (angiotensinogen)
- Akap11 (A kinase anchor protein 11)
- Amotl2 (angiomotin-like 2)
- Apold1 (apolipoprotein L domain containing 1)
- Arhgef26 (Rho guanine nucleotide exchange factor 26)
- Atoh8 (atonal bHLH transcription factor 8)
- Bmp4 (bone morphogenetic protein 4)
- Bmp6 (bone morphogenetic protein 6)
- Bmpr2 (bone morphogenetic protein receptor type 2)
- Btg1 (BTG anti-proliferation factor 1)
- Ccm2 (cerebral cavernous malformation 2)
- Cdh5 (cadherin 5)
- Ceacam1 (CEA cell adhesion molecule 1)
- Cldn1 (claudin 1)
- Cldn3 (claudin 3)
- Cldn5 (claudin 5)
- Clic4 (chloride intracellular channel 4)
- Cnmd (chondromodulin)
- Col18a1 (collagen, type XVIII, alpha 1)
- Ctnnb1 (catenin beta 1)
- Cul3 (cullin 3)
- Cul7 (cullin 7)
- Cxcr4 (C-X-C motif chemokine receptor 4)
- Dicer1 (dicer 1, ribonuclease type III)
- Dll1 (delta like canonical Notch ligand 1)
- Dmd (dystrophin, muscular dystrophy)
- Dsg2 (desmoglein 2)
- Dsp (desmoplakin)
- Etv2 (ets variant 2)
- Ezr (ezrin)
- F11r (F11 receptor)
- F2rl1 (F2R like trypsin receptor 1)
- Fasn (fatty acid synthase)
- Fbn1 (fibrillin 1)
- Flvcr2 (feline leukemia virus subgroup C cellular receptor 2)
- Foxj2 (forkhead box J2)
- Foxp3 (forkhead box P3)
- Fstl1 (follistatin-like 1)
- Fzd4 (frizzled class receptor 4)
- Gdf2 (growth differentiation factor 2)
- Gm45837
- Gpx1 (glutathione peroxidase 1)
- Hapln2 (hyaluronan and proteoglycan link protein 2)
- Heg1 (heart development protein with EGF-like domains 1)
- Hey1 (hairy/enhancer-of-split related with YRPW motif 1)
- Hey2 (hairy/enhancer-of-split related with YRPW motif 2)
- Hoxa13 (homeobox A13)
- Hoxb5 (homeobox B5)
- Hpse (heparanase)
- Icam1 (intercellular adhesion molecule 1)
- Id1 (inhibitor of DNA binding 1, HLH protein)
- Ift88 (intraflagellar transport 88)
- Ikbkb (inhibitor of kappaB kinase beta)
- Il1b (interleukin 1 beta)
- Jag1 (jagged 1)
- Kctd10 (potassium channel tetramerisation domain containing 10)
- Kdm6b (KDM1 lysine (K)-specific demethylase 6B)
- Kdr (kinase insert domain protein receptor)
- Lipa (lipase A, lysosomal acid type)
- Magi1 (membrane associated guanylate kinase, WW and PDZ domain containing 1)
- Marveld2 (MARVEL (membrane-associating) domain containing 2)
- Mesp1 (mesoderm posterior 1)
- Met (met proto-oncogene, receptor tyrosine kinase)
- Mir874 (microRNA 874)
- Mrtfa (myocardin related transcription factor A)
- Msn (moesin)
- Myadm (myeloid-associated differentiation marker)
- Myd88 (myeloid differentiation primary response gene 88)
- Ndp (Norrie disease (pseudoglioma) (human))
- Notch1 (notch 1)
- Notch4 (notch 4)
- Nr2f2 (nuclear receptor subfamily 2, group F, member 2)
- Nrg1 (neuregulin 1)
- Pbrm1 (polybromo 1)
- Pde4d (phosphodiesterase 4D, cAMP specific)
- Pdpn (podoplanin)
- Pecam1 (platelet/endothelial cell adhesion molecule 1)
- Plcb1 (phospholipase C, beta 1)
- Plod3 (procollagen-lysine, 2-oxoglutarate 5-dioxygenase 3)
- Ppp1r16b (protein phosphatase 1, regulatory subunit 16B)
- Proc (protein C)
- Prok2 (prokineticin 2)
- Prox1 (prospero homeobox 1)
- Prox2 (prospero homeobox 2)
- Ptprs (protein tyrosine phosphatase receptor type S)
- Rap1a (Rap1a member of RAS oncogene family)
- Rap1b (RAS related protein 1b)
- Rap2c (RAP2C, member of RAS oncogene family)
- Rapgef1 (Rap guanine nucleotide exchange factor (GEF) 1)
- Rapgef2 (Rap guanine nucleotide exchange factor (GEF) 2)
- Rapgef3 (Rap guanine nucleotide exchange factor (GEF) 3)
- Rbpj (recombination signal binding protein for immunoglobulin kappa J region)
- Rdx (radixin)
- Rhob (ras homolog family member B)
- Robo4 (roundabout guidance receptor 4)
- Rock1 (Rho-associated coiled-coil containing protein kinase 1)
- Rock2 (Rho-associated coiled-coil containing protein kinase 2)
- S1pr1 (sphingosine-1-phosphate receptor 1)
- S1pr2 (sphingosine-1-phosphate receptor 2)
- S1pr3 (sphingosine-1-phosphate receptor 3)
- Smad4 (SMAD family member 4)
- Sox17 (SRY (sex determining region Y)-box 17)
- Sox18 (SRY (sex determining region Y)-box 18)
- Sptbn4 (spectrin beta, non-erythrocytic 4)
- Stc1 (stanniocalcin 1)
- Tgfbr1 (transforming growth factor, beta receptor I)
- Tie1 (tyrosine kinase with immunoglobulin-like and EGF-like domains 1)
- Tjp1 (tight junction protein 1)
- Tjp2 (tight junction protein 2)
- Tjp3 (tight junction protein 3)
- Tmem100 (transmembrane protein 100)
- Tnf (tumor necrosis factor)
- Tnfrsf1a (tumor necrosis factor receptor superfamily, member 1a)
- Tnmd (tenomodulin)
- Ubiad1 (UbiA prenyltransferase domain containing 1)
- Vcl (vinculin)
- Vegfa (vascular endothelial growth factor A)
- Vezf1 (vascular endothelial zinc finger 1)
- Vhl (von Hippel-Lindau tumor suppressor)
- Zdhhc21 (zinc finger, DHHC domain containing 21)
- Zeb1 (zinc finger E-box binding homeobox 1)

Exact source: GO:0045446
